ZBTB38 (zinc finger and BTB domain containing 38)
Homo sapiens, ChEA3 tissue library, prostate

Content: genes co-expressed with the factor in samples of this tissue

Co-expressed genes (300):
SLFN12 RBMS2 PTPN14 CRIM1 SHOC1 PDE8A ZNF655 OSMR ARHGAP5 GALC DLC1 PTPRG NR3C1 MAP4K5 AGFG1 AC013461.1 MBNL1 TEAD1 CCDC88A KIFC3 APBB2 CELF2 SLF2 DOCK5 DOCK11
ERBIN SOS2 NNMT MICAL3 GPATCH2L RBFOX2 PTAR1 EPG5 NIPBL ANKRD33B ARHGEF10 SHISAL1 POGLUT3 WWC2 USP34 SSH1 CACUL1 CNTNAP1 ANTXR1 ERAP1 PARP6 SPTBN1 RICTOR CNTRL SWAP70
KIRREL1 RPL31P11 IQGAP1 FBXO17 BCAT1 HERC4 PALM2AKAP2 TSC22D2 NHS MCFD2 LMO3 CLIP4 ATXN7 FMNL2 SOS1 MYOF GJC1 PNMA2 MITF MSRB3 TRAM2 FHOD3 PRTFDC1 MYO3A SFMBT2
GRAMD1B IL6ST PLAGL1 PRKCA GLS GNE DMTF1 RHOBTB3 GNAQ FNDC3B KIF13A SCRN1 AFAP1 PARP8 IL31RA CT83 SETX RP11-686D22.3 TRIO ERCC6L2 RFFL KCNQ3 ZNF507 PI4KAP2 SERPINB9
PTPRE HACD4 FGD6 TRPC1 MYO9A NHLRC2 CFLAR NNT ABI2 AHNAK ZKSCAN8 EPB41L2 BRWD3 DENND3 PAPPA SMAD2 ATP10D ADAM17 SLMAP C11orf86 AXL CEMIP2 SYNE1 AMOTL2 FAT4
CC2D2A ESYT2 IGFBPL1 GPSM2 SLC25A21 SLFN11 RASAL2 PAK1 ABL2 FGF2 NKX2-1 SLC6A6 RUSC2 LPP PAM PHLDB2 PLEKHG2 TGOLN2 UCHL1 RBMS1 COA1 MPDZ THADA BACH1 KLHL5
SGTB SUSD1 TGM2 RAB31 COG5 TTBK2 LATS2 HORMAD2 BARHL2 WWTR1 CFL2 PHC3 FER INO80D SEPTIN10 CPLANE1 HEATR5A PDE4A TCF12 TLR6 SMOX TFCP2 SMG1 UHRF2 FANCC
CAVIN1 PLEKHA8 EXOC6B RALGAPA1 RNF115 CHD9 PM20D2 RASA2 ZNF594 HECW1 ICE1 MYBL1 ARID1B REV3L LNPEP LDLR KLC1 UGCG LONRF2 CBL OTULIN PHACTR2 CAMK1D ETS1 RUNX1
MACF1 NF1 ANKRD36 DST CCDC82 RORA APOL6 REL BLTP1 ADD2 SAV1 SYTL4 NIBAN1 CEP68 DCAF10 GSTO2 PBX3 ALPK1 INVS CCSER2 SYNPO MFF EDIL3 PCGF5 ARPIN
ZNF516 RAB11FIP2 TRABD2A ATM AKR1B1 MBD5 SMAD4 COCH ZNF292 FOSL2 CRKL NSUN7 CYCSP6 LRCH3 ZBTB20 SS18 POPDC1 SECISBP2 UTY AKAP19 CPM ATXN1 LRCH2 DPY19L1P1 L3MBTL4
TMOD3 TRIP12 DMAC2L ERAP2 PCM1 SLFN13 NPC1 USP32P1 WDFY2 FNBP1 WDR27 SMC6 STRN SETD2 HOOK3 RP3-407E4.2 ICAM1 ZSCAN30 INTS6 PLA2R1 LHFPL2 AP4S1 ASXL2 CCN5 PROS1
CARINH DPY19L1 CCN1 ABCA1 ARFGEF2 CARD8 AKR1E2 TLN1 FAM177A1 EOGT RALGAPB TET2 ST3GAL2 COL4A4 EFCAB13 SEMA4B FBXO11 PIK3CA B4GALNT2 AFDN MXRA7 PCDHA6 DZIP3 CDIN1 SHPRH
